Module: M15.40 Gene transcription
Species: Homo sapiens
Database: BloodGen3 blood transcription modules
Module aggregate: A6
Method: co-expression across 16 blood transcriptome conditions

Genes (31):
ZMYND8 C21orf91 TMEM170A CSNK1G3 NSUN5 HIC2 RCAN1 DHX36 PIGK SLC39A11 HIVEP1 ECT2 RBBP8 JUN HS.125056 HS.334831 CTDSPL2 CLASRP SPCS3 EFL1 KIF3B C1orf35 SRRM1P1 COASY CHPF2 C1GALT1C1
DNAJC27 GAB3 TGFBRAP1 RBM10 VPS39
